# impaired embryo implantation

Organism: Mus musculus
Source: Mouse Genome Informatics, Mammalian Phenotype annotations of single-gene genotypes

impaired ability of the blastocyst and/or the uterine environment to successfully synchronize allowing attachment of the blastocyst to the epithelial lining of the uterus, its penetration through the epithelium and any subsequent physiological interactions necessary to sustain embryonic development

Genes whose perturbation gives this phenotype (18):
- 4930590J08Rik (RIKEN cDNA 4930590J08 gene): 4930590J08Rik<em1Qsh>/4930590J08Rik<em1Qsh> PMID:36331537
- Adamts1 (ADAM metallopeptidase with thrombospondin type 1 motif 1): Adamts1<tm1Hku>/Adamts1<tm1Hku> PMID:10811842
- Adcyap1 (adenylate cyclase activating polypeptide 1): Adcyap1<tm1Nms>/Adcyap1<tm1Nms> PMID:17945412
- C3 (complement component 3): C3<tm1Crr>/C3<tm1Crr> PMID:19205046
- Cfap276 (cilia and flagella associated protein 276): Cfap276<em2.1Fuxi>/Cfap276<em2.1Fuxi> PMID:32592472
- Csf1 (colony stimulating factor 1 (macrophage)): Csf1<op>/Csf1<op> PMID:9002639
- Ghr (growth hormone receptor): Ghr<tm1Jjk>/Ghr<tm1Jjk> PMID:12297526
- Greb1 (gene regulated by estrogen in breast cancer protein): Greb1<em1Rkom>/Greb1<em1Rkom> PMID:38431630
- Il11ra1 (interleukin 11 receptor subunit alpha 1): Il11ra1<tm1Gos>/Il11ra1<tm1Gos> PMID:9679067; Il11ra1<tm2Gos>/Il11ra1<tm2Gos> PMID:9679067; Il11ra1<tm1Wehi>/Il11ra1<tm1Wehi> PMID:9500603
- Kdm3b (KDM3B lysine (K)-specific demethylase 3B): Kdm3b<tm1Jxu>/Kdm3b<tm1Jxu> PMID:25892958
- Lpar3 (lysophosphatidic acid receptor 3): Lpar3<tm1Jch>/Lpar3<tm1Jch> PMID:15875025
- Mmachc (methylmalonic aciduria cblC type, with homocystinuria): Mmachc<Gt(AZ0348)Wtsi>/Mmachc<Gt(AZ0348)Wtsi> PMID:24889031
- Mrc1 (mannose receptor, C type 1): Mrc1<tm1Jub>/Mrc1<+> PMID:11805139
- Nos3 (nitric oxide synthase 3, endothelial cell): Nos3<tm1Unc>/Nos3<tm1Unc> PMID:18663015
- Per1 (period circadian clock 1): Per1<tm1Brd>/Per1<tm1Brd> PMID:18367514
- Ptpn11 (protein tyrosine phosphatase, non-receptor type 11): Ptpn11<tm5Bgn>/Ptpn11<tm5Bgn> PMID:16516835
- Rybp (RING1 and YY1 binding protein): Rybp<tm1Nisa>/Rybp<tm1Nisa> PMID:16055728
- Znhit1 (zinc finger, HIT domain containing 1): Znhit1<em1(IMPC)J>/Znhit1<em1(IMPC)J> PMID:39194072

Identifier: MP:0001729
Synonyms: defective implantation; impaired implantation
Parent terms: is a abnormal embryo implantation
